GO term: negative regulation of phenotypic switching
Species: Sus scrofa
Database: Gene Ontology annotations
Description: Any process that stops, prevents or reduces the frequency, rate or extent of phenotypic switching.
Identifier: GO:1900240
Synonyms: down regulation of phenotypic switching; down-regulation of phenotypic switching; downregulation of phenotypic switching
Parent terms: is a negative regulation of cellular process; is a regulation of phenotypic switching
Regulates: negatively regulates phenotypic switching
Aspect: biological process
Evidence codes: IEA electronic annotation

Genes annotated directly (1):
- DNMT1 (DNA methyltransferase 1): involved in, IEA
